DDN
Homo sapiens, miEAA, miRTarBase mature

microRNAs (33):
hsa-miR-4795-5p hsa-miR-6754-5p hsa-miR-4480 hsa-miR-3975 hsa-miR-211-3p hsa-miR-3926 hsa-miR-4496 hsa-miR-3616-5p hsa-miR-4649-3p hsa-miR-6851-5p hsa-miR-4518 hsa-miR-4756-5p hsa-miR-4270 hsa-miR-1321 hsa-miR-4739 hsa-miR-7108-5p hsa-miR-3934-3p hsa-miR-16-5p hsa-miR-3188 hsa-miR-3689d hsa-miR-548s hsa-miR-4441 hsa-miR-335-5p hsa-miR-24-3p hsa-miR-6799-5p
hsa-miR-573 hsa-miR-7854-3p hsa-miR-1266-5p hsa-miR-485-5p hsa-miR-6884-5p hsa-miR-663b hsa-miR-4738-3p hsa-miR-2467-5p
